dol-P-Man:Man(7)GlcNAc(2)-PP-Dol alpha-1,6-mannosyltransferase activity
Mus musculus, Gene Ontology annotations

Catalysis of the reaction: an alpha-D-Man-(1->2)-alpha-D-Man-(1->2)-alpha-D-Man-(1->3)-[alpha-D-Man-(1->2)-alpha-D-Man-(1->3)-alpha-D-Man-(1->6)]-beta-D-Man-(1->4)-beta-D-GlcNAc-(1->4)-alpha-D-GlcNAc-diphospho-di-trans,poly-cis-dolichol + a di-trans,poly-cis-dolichyl beta-D-mannosyl phosphate = an alpha-D-Man-(1->2)-alpha-D-Man-(1->2)-alpha-D-Man-(1->3)-[alpha-D-Man-(1->2)-alpha-D-Man-(1->3)-[alpha-D-Man-(1->6)]-alpha-D-Man-(1->6)]-beta-D-Man-(1->4)-beta-D-GlcNAc-(1->4)-alpha-D-GlcNAc-diphospho-di-trans,poly-cis-dolichol + a di-trans,poly-cis-dolichyl phosphate + H+.

Identifier: GO:0052917
Synonyms: dolichyl-P-mannose:Man(7)GlcNAc(2)-PP-dolichyl mannosyltransferase activity; dolichyl-pyrophosphate Man7GlcNAc2 alpha-1,6-mannosyltransferase activity
Parent terms: is a alpha-1,6-mannosyltransferase activity; is a GlcNAc(2)-PP-Dol mannosyltransferase activity
Aspect: molecular function
Evidence codes: IEA electronic annotation; ISO sequence orthology; ISS sequence or structural similarity

Genes annotated directly (1):
- Alg12 (ALG12 alpha-1,6-mannosyltransferase): enables, IEA; ISS; ISO
